Phenotype: Onycholysis of fingernails
Species: Homo sapiens
Database: Human Phenotype Ontology gene annotations
Identifier: HP:0040039
Synonyms: Detachment of fingernails; Onycholysis of fingernail
Parent terms: is a Abnormal fingernail morphology; is a Onycholysis
Child terms with annotated genes: Onycholysis of distal fingernails (1)

Genes with this phenotype in their diseases (1):
- HOXC13 (homeobox C13): ectodermal dysplasia 9, hair/nail type (OMIM:614931, 2/6)

Further genes annotated to more specific terms (1):
ITGB4
